microRNA family (representative): cel-miR-77
Species: Caenorhabditis elegans
Database: TargetScan Worm 6.2
Method: predicted from conserved seed matches in 3' UTRs; 8mer sites are usually the strongest, then 7mer-m8 and 7mer-A1

Predicted targets with a conserved site (146):
abl-1, acn-1, adt-1, aex-2, ain-1, alfa-1, arf-5, arrd-21, arx-2, asd-1, athp-2, bath-43, bre-1, C03A3.2, C04G6.4, C05A9.2, C06G1.1, C33A12.19, C44C10.9, C47D12.2, carboxypeptidase, cey-1, clec-90, cpz-2, csnk-1,
cyb-1, cyb-2.1, cyb-2.2, cyd-1, dbd-5, dep-1, dif-1, dlg-1, dmd-9, dnj-14, E01G6.2, eea-1, eif-3.B, F09B12.3, F14B8.5, F19B6.1, F22B5.4, F26F12.5, F39G3.3, F47B8.3, F47F2.1, F49C12.12, F54D1.6, F54G2.1, fig-1,
fln-2, frm-7, glb-21, gpb-1, gphr-1, grd-5, guk-1, H18N23.2, haf-4, hlh-11, hum-6, icd-2, idh-2, ife-3, ifg-1, imp-3, ipp-5, itm-2, K09E4.4, kin-1, kin-19, klp-12, let-522, lin-14, lmp-1,
lron-9, lst-4, ltd-1, M03A8.3, M05B5.3, mbd-2, mboa-3, metr-1, mon-2, mpk-2, mtch-1, mthf-1, myrf-2, ncx-2, nfm-1, nhl-2, nlp-17, nlp-55, nlp-57, nlp-99, npa-1, nssp-87, pde-4, peptidase, pfd-4,
pifk-1B, pkc-2, plk-1, prmn-1, ptc-1, ptl-1, R12B2.2, R12C12.9, rab-8, rap-2, rer-1, rgl-1, rpl-23A.2, sams-1, sax-2, sca-1, scpl-4, slc-36.2, sqd-1, subs-4, sup-26, T09B4.5, T13C2.7, T14G8.3, T19E7.6,
T23D8.3, T23F11.4, T28B11.1, tmed-10, ubc-9, uig-1, unc-112, unc-132, unc-43, unc-53, usp-4, vab-19, vep-1, vep-2, vrk-1, Y41E3.7, Y43E12A.2, Y44A6C.1, Y45G5AL.1, Y54F10AM.8, ZK131.11
